NSL complex
Mus musculus, Gene Ontology annotations

A histone acetyltransferase complex that catalyzes the acetylation of a histone H4 lysine residues at several positions. In human, it contains the catalytic subunit MOF, NSL1/KIAA1267, NSL2/KANSL2, NSL3/KANSL3, MCRS1, PHF20, OGT1, WDR5 and HCF1.

Identifier: GO:0044545
Synonyms: non-specific lethal complex
Parent terms: is a H4 histone acetyltransferase complex
Aspect: cellular component
Evidence codes: IBA biological aspect of ancestor; IDA direct assay; IEA electronic annotation; ISO sequence orthology; ISS sequence or structural similarity

Genes annotated directly (11):
- Kansl2 (KAT8 regulatory NSL complex subunit 2): part of, IDA PMID:24842875; IDA PMID:37813994; IBA; IEA; 1 more
- Phf20 (PHD finger protein 20): part of, IBA; IEA; ISO
- Kansl3 (KAT8 regulatory NSL complex subunit 3): part of, IDA PMID:24842875; ISS; IBA; IEA; 1 more
- Mcrs1 (microspherule protein 1): part of, IBA; ISO
- Phf20l1 (PHD finger protein 20-like 1): part of, IBA
- Kansl1 (KAT8 regulatory NSL complex subunit 1): part of, IDA PMID:24842875; IDA PMID:37813994; ISS; IBA; 1 more
- Hcfc1 (host cell factor C1): part of, ISO
- Ogt (O-linked N-acetylglucosamine (GlcNAc) transferase (UDP-N-acetylglucosamine:polypeptide-N-acetylglucosaminyl transferase)): part of, IEA; ISO
- Wdr5 (WD repeat domain 5): part of, IBA; IEA; ISO
- Kat8 (K(lysine) acetyltransferase 8): part of, IDA PMID:24842875; IDA PMID:24898753; IDA PMID:27768893; IDA PMID:37813994; 3 more
- Kansl1l (KAT8 regulatory NSL complex subunit 1-like): part of, IBA
